Organism: Mus musculus
Source: Gene Ontology annotations
Aspect: molecular function
Evidence codes: IBA biological aspect of ancestor; IDA direct assay; IEA electronic annotation; ISO sequence orthology; ISS sequence or structural similarity

Genes annotated directly (4):
- Chka: enables, IEA; ISS; IBA; ISO
- Chkb: enables, IEA; ISS; IBA; ISO
- Etnk1: enables, IEA; ISS; IBA; ISO
- Etnk2: enables, IDA PMID:16861741; IEA; IBA

GO term: ethanolamine kinase activity
Catalysis of the reaction: ATP + ethanolamine = ADP + 2 H+ + phosphoethanolamine.
Identifier: GO:0004305
Parent terms: is a kinase activity; is a phosphotransferase activity, alcohol group as acceptor
